Organism: Homo sapiens
Source: Gene Ontology annotations
Aspect: biological process
Evidence codes: IMP mutant phenotype

Genes annotated directly (2):
- LILRB4 (leukocyte immunoglobulin like receptor B4): involved in, IMP (occurs in endothelial cell; part of interleukin-10-mediated signaling pathway) PMID:17163451
- LILRB2 (leukocyte immunoglobulin like receptor B2): involved in, IMP (occurs in endothelial cell; part of interleukin-10-mediated signaling pathway) PMID:17163451

Further genes annotated to more specific terms (1):
CD160

GO term: negative regulation of T cell costimulation
Any process that stops, prevents or reduces the frequency, rate or extent of T cell costimulation.
Identifier: GO:2000524
Synonyms: negative regulation of T cell co-stimulation; negative regulation of T lymphocyte costimulation; negative regulation of T-cell co-stimulation; negative regulation of T-cell costimulation; negative regulation of T-lymphocyte costimulation
Parent terms: is a negative regulation of immune system process; is a regulation of T cell costimulation
Regulates: negatively regulates T cell costimulation
Child terms with annotated genes: negative regulation of CD4-positive, alpha-beta T cell costimulation (1)
